# tRNA-specific adenosine-34 deaminase complex

Organism: Homo sapiens
Source: Gene Ontology annotations
Aspect: cellular component
Evidence codes: IEA electronic annotation; ISS sequence or structural similarity

A protein complex that possesses tRNA-specific adenosine-34 deaminase activity. In eukaryotes the complex is a heterodimer; the subunits are known as Tad2p and Tad3p in yeasts and Adat2 and Adat3 in human.

Genes annotated directly (2):
- ADAT2 (adenosine deaminase tRNA specific 2): part of, ISS; IEA
- ADAT3 (adenosine deaminase tRNA specific 3): part of, ISS

Identifier: GO:0052718
Synonyms: tRNA-A34 deaminase complex
Parent terms: is a intracellular protein-containing complex; is a catalytic complex
